# chemical compound excretion: decreased rate (ethanol)

Organism: Saccharomyces cerevisiae S288C
Source: Saccharomyces Genome Database phenotype annotations

Genes whose perturbation gives this phenotype (3):
- DHH1 (DExD/H-box ATP-dependent RNA helicase DHH1): null, classical genetics PMID:19183481
- LSM1 (Lsm1p): null, classical genetics PMID:19183481
- PAT1 (deadenylation-dependent mRNA-decapping factor PAT1): null, classical genetics PMID:19183481

Parent terms: is a chemical compound excretion: decreased rate
